Disease: neonatal jaundice
Species: Xenopus laevis
Database: Alliance of Genome Resources disease annotations
Description: A pigmentation disease characterized by a high level of bilirubin in the blood, causing a yellowing of the skin and other tissues of a newborn infant.
Identifier: DOID:2383
Synonyms: icterus gravis neonatorum; neonatal icterus; physiological neonatal jaundice; severe jaundice in neonate; severe jaundice in newborn
Parent terms: is a pigmentation disease; is a Neonatal Hyperbilirubinemia
Child terms with annotated genes: Dubin-Johnson syndrome (1)
Evidence codes: IEA electronic annotation

Associated genes (2):
- g6pd.L (glucose-6-phosphate dehydrogenase L homeolog): implicated via orthology, IEA based on G6PD (Hsa)
- g6pd.S (glucose-6-phosphate dehydrogenase S homeolog): implicated via orthology, IEA based on G6PD (Hsa)

Further genes annotated to more specific terms (1):
- abcc2.L (ATP binding cassette subfamily C member 2 L homeolog)
